Organism: Homo sapiens
Source: DisGeNET, all sources
Class: Clinical Attribute

Score 0.1 to 0.3 (7):
- ANK1 (ankyrin 1)
- DMD (dystrophin)
- TCF7L2 (transcription factor 7 like 2)
- COMMD10 (COMM domain containing 10)
- FSTL5 (follistatin like 5)
- SYTL3 (synaptotagmin like 3)
- CDKN2B-AS1 (CDKN2B and CDKN2A antisense cis and trans regulatory RNA 1)

Disease: Ankle brachial pressure index (observable entity)
UMLS: C1328319
